ATPases
Homo sapiens, HGNC gene groups

This family page represents various types of ATPases found in human. V-type and F-type ATPases are both rotor protein complexes and are related in structure and function. The V-type ATPase hydrolyses ATP to pump protons across membranes while the F-type ATPase couples proton transfer to synthesis of ATP from ADP. The AAA and P-type families are unrelated and comprise many individual members. The AAA ATPase family hydrolyse ATP to obtain energy for a diverse variety of biological processes. P-type ATPases use the energy from ATP hydrolysis to pump ions across cellular membranes.

Identifier: HGNC group 412
Child terms with annotated genes: AAA ATPases (ATAD) (58); P-type ATPases (48); V-type ATPase subunits (ATP6V) (23); Mitochondrial complex V: ATP synthase subunits (ATP5, MT-ATP) (20)

AAA ATPases (ATAD) (58):
AFG2A AFG2B AFG3L1P AFG3L2 ATAD1 ATAD2 ATAD2B ATAD3A ATAD3B ATAD3C ATAD5 BCS1L CHTF18 CLPB CLPP CLPX DRC11 FIGN FIGNL1 FIGNL2 KATNA1 KATNAL1 KATNAL2 LONP1 LONP2
MDN1 NSF NVL ORC1 ORC4 PEX1 PEX6 PSMC1 PSMC2 PSMC3 PSMC4 PSMC5 PSMC6 RFC1 RFC2 RFC3 RFC4 RFC5 RUVBL1 RUVBL2 SPAST SPG7 TOR1A TOR1B TOR2A
TOR3A TOR4A TRIP13 VCP VPS4A VPS4B WRNIP1 YME1L1

P-type ATPases (48):
ABCA1, ABCA12, ABCA3, ABCA4, ABCA7, ABCB1, ABCB4, ATP10A, ATP10B, ATP10D, ATP11A, ATP11B, ATP11C, ATP12A, ATP13A1, ATP13A2, ATP13A3, ATP13A4, ATP13A5, ATP1A1, ATP1A2, ATP1A3, ATP1A4, ATP1B1, ATP1B2,
ATP1B3, ATP2A1, ATP2A2, ATP2A3, ATP2B1, ATP2B2, ATP2B3, ATP2B4, ATP2C1, ATP2C2, ATP4A, ATP4B, ATP7A, ATP7B, ATP8A1, ATP8A2, ATP8B1, ATP8B2, ATP8B3, ATP8B4, ATP8B5P, ATP9A, ATP9B

V-type ATPase subunits (ATP6V) (23):
ATP6V0A1, ATP6V0A2, ATP6V0A4, ATP6V0B, ATP6V0C, ATP6V0D1, ATP6V0D2, ATP6V0E1, ATP6V0E2, ATP6V1A, ATP6V1B1, ATP6V1B2, ATP6V1C1, ATP6V1C2, ATP6V1D, ATP6V1E1, ATP6V1E2, ATP6V1F, ATP6V1G1, ATP6V1G2, ATP6V1G3, ATP6V1H, TCIRG1

Mitochondrial complex V: ATP synthase subunits (ATP5, MT-ATP) (20):
- ATP5MK (ATP synthase membrane subunit k)
- ATP5F1B (ATP synthase F1 subunit beta)
- ATP5MC3 (ATP synthase membrane subunit c locus 3)
- MT-ATP8 (mitochondrially encoded ATP synthase 8)
- ATP5MC1 (ATP synthase membrane subunit c locus 1)
- ATP5MJ (ATP synthase membrane subunit j)
- MT-ATP6 (mitochondrially encoded ATP synthase 6)
- ATP5ME (ATP synthase membrane subunit e)
- ATP5PF (ATP synthase peripheral stalk subunit F6)
- ATP5F1D (ATP synthase F1 subunit delta)
- ATP5MC2 (ATP synthase membrane subunit c locus 2)
- ATP5F1C (ATP synthase F1 subunit gamma)
- ATP5MG (ATP synthase membrane subunit g)
- ATP5F1E (ATP synthase F1 subunit epsilon)
- ATP5F1A (ATP synthase F1 subunit alpha)
- ATP5IF1 (ATP synthase inhibitory factor subunit 1)
- ATP5PO (ATP synthase peripheral stalk subunit OSCP)
- ATP5PD (ATP synthase peripheral stalk subunit d)
- ATP5MF (ATP synthase membrane subunit f)
- ATP5PB (ATP synthase peripheral stalk-membrane subunit b)
